Organism: Drosophila melanogaster
Source: Alliance of Genome Resources curated wild-type expression

Genes expressed here (18):
- Clk (Clock): (adult stage, immunohistochemistry) PMID:19726650; (pharate adult stage P11(ii), in situ reporter) PMID:26041931; 17 more
- qsm (quasimodo): (adult stage, in situ reporter) PMID:21530261
- vri (vrille): (adult stage, RNA in situ) PMID:10612401; (adult stage, RNA in situ) PMID:11239435
- nemy (no extended memory): (adult stage, in situ reporter) PMID:19064935
- per (period): (adult stage, immunohistochemistry) PMID:12122057; (adult stage, immunohistochemistry) PMID:16176360; 2 more
- Mef2 (Myocyte enhancer factor 2): (adult stage, in situ reporter) PMID:20427646; (adult stage, immunohistochemistry) PMID:20427646
- Pdf (Pigment-dispersing factor): (adult stage, immunohistochemistry) PMID:11239435; (adult stage, in situ reporter) PMID:29424420; 8 more
- TrpA1 (Transient receptor potential cation channel A1): (adult stage, in situ reporter) PMID:24367706; (adult stage, in situ reporter) PMID:23595730
- wake (wide awake): (adult stage, in situ reporter) PMID:24631345
- slgA (sluggish A): (adult stage, RNA in situ) PMID:28331058
- HisCl1 (Histamine-gated chloride channel subunit 1): (adult stage, immunohistochemistry) PMID:16822982
- dysc (dyschronic): (adult stage, in situ reporter) PMID:22532808
- Pdp1 (PAR-domain protein 1): (adult stage, immunohistochemistry) PMID:19726650
- FMRFa (FMRFamide): (adult stage, in situ reporter) PMID:10619432
- cyc (cycle): (adult stage, in situ reporter) PMID:26041931
- cry (cryptochrome): (adult stage, in situ reporter) PMID:28781048; (adult stage, immunohistochemistry) PMID:21530261
- tim (timeless): (adult stage, immunohistochemistry) PMID:12122057; (adult stage, RNA in situ) PMID:10612401; 1 more
- Rh7 (Rhodopsin 7): (adult stage, immunohistochemistry) PMID:28489826

Further genes annotated to more specific terms (33):
Atx2, Bx, CCHa1-R, CG1275, CG13248, CG7785, ChAT, CkIIalpha, crc, cwo, Dad, dimm, dsx, for, Gfrl, Hr51, ITP, l(2)Mai179, mael, Nlg4, nmo, NPF, Pdfr, Phm, Pura,
Rdl, Shaw, Slob, sNPF, Srrm1, Tdc2, TfAP-2, Wdr82

Structure: LNv neuron
Lateral period-expressing neuron (LN) of the adult brain whose cell body is located in the ventral cluster of LNs, at the level of the esophageal foramen (Helfrich-Forster, 1998). It has neurites associated with the accessory medulla (aMe) (Helfrich-Forster et al., 2007). The LN neuronal group are necessary and sufficient for generation of robust adult locomotor rhythms in the absence of environmental cues (Helfrich-Forster et al., 2007). There are approximately nine of these cells per hemisphere (Ma et al., 2021). They are peptidergic, with eight per hemisphere expressing Pdf and the other expressing ion transport peptide (Johard et al., 2009; Ma et al., 2021).
Identifier: FBbt:00004046
Synonyms: LNv
Parent terms: is a LN period neuron; is a neurosecretory cell of adult brain; is a accessory medulla neuron; is a adult peptidergic neuron
Child terms with annotated genes: l-LNv neuron (32); adult s-LNv neuron (32)
